proton motive force-driven mitochondrial ATP synthesis
Dictyostelium discoideum, Gene Ontology annotations

The chemical reactions and pathways resulting in the formation of ATP driven by transport of protons across a mitochondrial membrane to generate an electrochemical gradient (proton-motive force).

Identifier: GO:0042776
Parent terms: is a proton motive force-driven ATP synthesis; part of oxidative phosphorylation
Aspect: biological process
Evidence codes: IBA biological aspect of ancestor

Genes annotated directly (3):
- atp5b (ATP synthase beta chain, mitochondrial): involved in, IBA
- atp5e (ATP synthase epsilon chain, mitochondrial): involved in, IBA
- atp5O (mitochondrial F1 complex ATP synthase, O subunit): involved in, IBA
